STK39
Homo sapiens, Harmonizome dataset KEA Substrates of Kinases

serine threonine kinase 39. This gene encodes a serine/threonine kinase that is thought to function in the cellular stress response pathway. The kinase is activated in response to hypotonic stress, leading to phosphorylation of several cation-chloride-coupled cotransporters. The catalytically active kinase specifically activates the p38 MAP kinase pathway, and its interaction with p38 decreases upon cellular stress, suggesting that this kinase may serve as an intermediate in the response to cellular stress. [provided by RefSeq, Jul 2008] (NCBI Entrez Gene Database, 27347)

Link: http://www.ncbi.nlm.nih.gov/gene/27347
Set type: kinase
Association: substrate-kinase associations from low-throughput or high-throughput phosphoproteomics data
Measurement: association by data aggregation

Genes (6):
- MAPK14 (mitogen-activated protein kinase 14)
- SLC12A2 (solute carrier family 12 member 2)
- SLC4A4 (solute carrier family 4 member 4)
- WNK4 (WNK lysine deficient protein kinase 4)
- STK39 (serine/threonine kinase 39)
- SLC12A3 (solute carrier family 12 member 3)
